Organism: Homo sapiens
Source: miEAA, miRTarBase mature

microRNAs (60):
hsa-miR-4465 hsa-miR-125a-3p hsa-miR-325 hsa-miR-373-5p hsa-miR-1283 hsa-miR-6821-3p hsa-miR-513c-5p hsa-miR-26b-5p hsa-miR-1277-5p hsa-miR-4714-3p hsa-miR-1908-3p hsa-miR-4279 hsa-miR-17-5p hsa-miR-3074-3p hsa-miR-562 hsa-miR-5588-3p hsa-miR-7159-5p hsa-miR-371a-5p hsa-miR-188-3p hsa-miR-371b-5p hsa-miR-4474-5p hsa-miR-6727-3p hsa-miR-4433a-5p hsa-miR-372-5p hsa-miR-138-2-3p
hsa-miR-190a-3p hsa-miR-378a-5p hsa-miR-6836-3p hsa-miR-5011-5p hsa-miR-764 hsa-miR-6819-3p hsa-miR-514b-5p hsa-miR-5571-5p hsa-miR-1297 hsa-miR-4272 hsa-miR-6790-3p hsa-miR-6747-3p hsa-miR-4482-3p hsa-miR-744-5p hsa-miR-4317 hsa-miR-6829-3p hsa-miR-10b-3p hsa-miR-5697 hsa-miR-34a-5p hsa-miR-6778-3p hsa-miR-338-5p hsa-miR-4722-3p hsa-miR-324-5p hsa-miR-3934-5p hsa-miR-616-5p
hsa-miR-7159-3p hsa-miR-26a-5p hsa-miR-191-5p hsa-miR-2114-5p hsa-miR-6791-3p hsa-miR-3618 hsa-miR-498-5p hsa-miR-1976 hsa-miR-3065-5p hsa-miR-6877-3p

microRNA set: RPL37
